# ABT-510

Organism: Homo sapiens
Source: DGIdb

Targets (4):
- CD36 (CD36 molecule (CD36 blood group)): TdgClinicalTrial
- CD47 (CD47 molecule): TdgClinicalTrial
- FGF2 (fibroblast growth factor 2): NCI
- THBS1 (thrombospondin 1): TTD
